# ZNF594

Organism: Homo sapiens
Source: miEAA, NPInter mature

microRNAs (6):
- hsa-miR-1287-5p
- hsa-miR-186-3p
- hsa-miR-188-3p
- hsa-miR-4313
- hsa-miR-513a-3p
- hsa-miR-668-3p
